MAMLD1
Homo sapiens, miEAA, miRTarBase mature

microRNAs (20):
- hsa-miR-1323
- hsa-miR-140-3p
- hsa-miR-200b-3p
- hsa-miR-200c-3p
- hsa-miR-335-5p
- hsa-miR-3927-3p
- hsa-miR-429
- hsa-miR-4451
- hsa-miR-4724-5p
- hsa-miR-497-3p
- hsa-miR-499a-3p
- hsa-miR-499b-3p
- hsa-miR-513a-5p
- hsa-miR-548o-3p
- hsa-miR-6758-5p
- hsa-miR-6831-5p
- hsa-miR-6856-5p
- hsa-miR-6873-5p
- hsa-miR-7-1-3p
- hsa-miR-7-2-3p
